Regulator: HCFC1 (host cell factor C1)
Organism: Homo sapiens
Source: RegNetwork

Targets (26):
ZBTB17 PSIP1 PPARGC1B PDCD2 PPARGC1A THAP11 TAF9 MMACHC PPP1CC MED25 JUN HCFC1R1 GABPB1 SETD7 HSPA1A E2F4 EGR2 GABPA CREBZF E2F1 SP1 SIN3A CREB3 HCFC1 KMT2A
OGT
